# histone H3K4 methyltransferase activity

Organism: Danio rerio
Source: Gene Ontology annotations
Aspect: molecular function
Evidence codes: IBA biological aspect of ancestor; IEA electronic annotation; IMP mutant phenotype; ISS sequence or structural similarity

Catalysis of the reaction: S-adenosyl-L-methionine + histone H3 L-lysine (position 4) = S-adenosyl-L-homocysteine + histone H3 N6-methyl-L-lysine (position 4). This reaction is the addition of up to three methyl groups to the lysine residue at position 4 of the histone H3 protein.

Genes annotated directly (7):
- kmt2a (lysine methyltransferase 2A): enables, IEA; IBA
- kmt2bb (lysine methyltransferase 2Bb): enables, IBA; IEA
- prdm9 (PR domain containing 9): enables, ISS; IEA
- setd1ba (SET domain containing 1B, histone lysine methyltransferase a): enables, IEA; IBA
- setd1bb (SET domain containing 1B, histone lysine methyltransferase b): enables, IEA; IBA
- smyd1a (SET and MYND domain containing 1a): enables, IBA
- smyd4 (SET and MYND domain containing 4): enables, IMP PMID:30110327

Genes annotated directly: enables, IEA (6):
- kmt2ba (lysine methyltransferase 2Ba)
- kmt2ca (lysine methyltransferase 2Ca)
- nsd3 (nuclear receptor binding SET domain protein 3)
- kmt2cb (lysine methyltransferase 2Cb)
- setd1a (SET domain containing 1A, histone lysine methyltransferase)
- kmt2d (lysine methyltransferase 2D)

Further genes annotated to more specific terms (5):
- nsd2 (nuclear receptor binding SET domain protein 2)
- setd7 (SET domain containing 7, histone lysine methyltransferase)
- smyd2a (SET and MYND domain containing 2a)
- smyd2b (SET and MYND domain containing 2b)
- smyd3 (SET and MYND domain containing 3)

Identifier: GO:0042800
Synonyms: histone H3 lysine 4-specific methyltransferase activity; histone H3K4 methylase activity; histone lysine N-methyltransferase activity (H3-K4 specific); histone methylase activity (H3-K4 specific); histone methyltransferase activity (H3-K4 specific); histone-H3K4 methyltransferase activity
Parent terms: is a protein-lysine N-methyltransferase activity; is a histone H3 methyltransferase activity
Child terms with annotated genes: histone H3K4 monomethyltransferase activity (7); histone H3K4 dimethyltransferase activity (1); histone H3K4 trimethyltransferase activity (7)
